Parkinson's disease pathway
Rattus norvegicus, Rat Genome Database Pathway Ontology annotations

One of the most common neurodegenerative diseases that is characterized by the loss of dopaminergic neurons in the substantia nigra and the presence of cytoplasmic inclusions called Lewy bodies in surrounding neurons. Several pathways are thought to be deregulated; for instance, imbalance of iron homeostasis is believed to contribute to the pathogenesis of the condition.

Identifier: PW:0000018
Synonyms: paralysis agitans pathway; Parkinson disease pathway
Parent terms: is a neurodegenerative pathway
Evidence codes: IDA direct assay; IEA electronic annotation; ISO sequence orthology; ISS sequence or structural similarity

Genes annotated directly (24):
- Atp13a2 (ATPase cation transporting 13A2): ISO PMID:26223426
- Dnajc13 (DnaJ heat shock protein family (Hsp40) member C13): ISO PMID:25701813
- Dnajc6 (DnaJ heat shock protein family (Hsp40) member C6): ISO PMID:25302295; ISO PMID:25639775
- Fbxo7 (F-box protein 7): ISO PMID:26223426
- Gba1 (glucosylceramidase beta 1): ISO PMID:25639775; ISO PMID:26223426
- Lrrk2 (leucine-rich repeat kinase 2): IEA from KEGG; ISO PMID:25639775; ISO PMID:26223426
- Maob (monoamine oxidase B): ISO PMID:9129714
- Mir1 (microRNA 1): ISO PMID:21295623
- Mir106a (microRNA 106a): ISO PMID:25553963
- Mir132 (microRNA 132): ISO PMID:25553963
- Mir19b1 (microRNA 19b-1): ISO PMID:22003392
- Mir22 (microRNA 22): ISO PMID:21295623
- Mir29b1 (microRNA 29b-1): ISO PMID:22003392
- Mir301a (microRNA 301a): ISO PMID:22003392
- Mir34b (microRNA 34b): ISO PMID:21558425
- Mir34c (microRNA 34c): ISO PMID:21558425
- Nos1 (nitric oxide synthase 1): ISS PMID:11809160
- Nr4a2 (nuclear receptor subfamily 4, group A, member 2): ISS PMID:11914402
- Park7 (Parkinsonism associated deglycase): IEA from KEGG; ISO PMID:23766857
- Pink1 (PTEN induced kinase 1): IEA from KEGG; ISO PMID:24735649; ISO PMID:25639775; 1 more
- Prkn (parkin RBR E3 ubiquitin protein ligase): IEA from KEGG; ISO PMID:14556719; ISO PMID:24735649; 2 more
- Snca (synuclein alpha): IDA PMID:12122208; IEA from KEGG; ISO PMID:25639775; 2 more
- Synj1 (synaptojanin 1): ISO PMID:25302295; ISO PMID:25639775
- Vps35 (VPS35 retromer complex component): ISO PMID:25619244; ISO PMID:25639775; ISO PMID:25701813; 1 more

Genes annotated directly: IEA from KEGG (114):
Cox7b, Atp5f1b, Ndufab1, Ndufb8, Cox7a2-ps2, Park7-ps2, Ube2g2, Ndufa7, Sncaip, Slc25a31, Cox8c, Cycs, Cox8b, Ndufa11, Cox5b, Ndufb4l1, Ube2l6, Slc6a3, Ube2l3, Ndufs1, Ndufb4, Ppidl1, Ndufs8, Sdhd, Vdac1,
Sdha, Sdhb, Uqcrh, Ndufs7, Ndufv2, Ndufb4l3, Cox7a2l, Uba1, Uba7, Cox4i1, Atp5f1a, Cox4i2, Atp5mc1l2, Ndufb9, Cox5a, Ndufa6, Ube2j1, Cox6c, Th, Atp5pb, Coxfa4, Uqcrb, Slc18a1, Cox7a2, Atp5hl1,
Ndufc2, Ndufa10, Slc25a4, Atp5po, Atp5f1e, Ube2j2, Ndufa2, Ndufv3, Slc25a5-ps11, Ndufv1, Ppid, Ndufa8, Slc25a5, Ndufb7, Septin5, Uqcrc2, Ndufa1, Ndufs3, Cox6a1, Uchl1, Ndufa5, Ndufs4, Cox6b2, Ndufb3, Ndufb2,
Ndufs2, Ndufb5, Atp5pf, Ndufa12, Ndufb10, Ndufs6-ps1, Atp5mc1, Ubb, Vdac3, Atp5mc2, Casp9, Cox6a2, Atp5pd, Cox7c, Cyct, Uqcrq, Casp3, Ndufa10l1, Gpr37, Slc18a2, Ndufa13-ps1, Apaf1, Uqcrfs1, Cyc1, Ube2g1,
Ndufa3, Ndufb6, Vdac2, Ndufa9, Htra2, Cox6b1, Sdhc, Atp5f1c, Cox8a, Atp5f1d, Atp5mc3, Uqcrc1, Ndufb11, Ndufs5
